# SJF-0628

Organism: Homo sapiens
Source: Probes & Drugs

Targets (4):
- BRAF (B-Raf proto-oncogene, serine/threonine kinase): cellular pActivity 8.11
- ELOC (elongin C): cellular pActivity 8.17
- VHL (von Hippel-Lindau tumor suppressor): cellular pActivity 8.17
- ELOB (elongin B): cellular pActivity 8.17
